Relations of Homo sapiens MRAS in MSigDB transcription factor motif sets, through Pathway Commons

MRAS has its expression controlled by GFI1; POU2F1.